Panniculitis
Homo sapiens, Human Phenotype Ontology gene annotations

Inflammation of subcutaneous adipose tissue.

Identifier: HP:0012490
Synonyms: Inflammation of adipose tissue; Inflammation of fat tissue
Parent terms: is a Abnormal adipose tissue morphology; is a Increased inflammatory response

Genes with this phenotype in their diseases (28):
- OTULIN (OTU deubiquitinase with linear linkage specificity): autoinflammation, panniculitis, and dermatosis syndrome, autosomal dominant (OMIM:621030, 2/2); autoinflammation, panniculitis, and dermatosis syndrome, autosomal recessive (OMIM:617099, 6/6)
- TREX1 (three prime repair exonuclease 1): Aicardi-Goutières syndrome (ORPHA:51, occasional)
- LCK (LCK proto-oncogene, Src family tyrosine kinase): severe combined immunodeficiency due to LCK deficiency (OMIM:615758, 1/1)
- FASLG (Fas ligand): Autoimmune lymphoproliferative syndrome (ORPHA:3261, very rare)
- FAS (Fas cell surface death receptor): Autoimmune lymphoproliferative syndrome (ORPHA:3261, very rare)
- SERPINA1 (serpin family A member 1): Alpha-1-antitrypsin deficiency (ORPHA:60, very rare)
- ADAR (adenosine deaminase RNA specific): Aicardi-Goutières syndrome (ORPHA:51, occasional)
- RNU7-1 (RNA, U7 small nuclear 1): Aicardi-Goutières syndrome (ORPHA:51, occasional)
- RNASEH2A (ribonuclease H2 subunit A): Aicardi-Goutières syndrome (ORPHA:51, occasional)
- COPZ1 (coat protein complex I subunit zeta 1): severe congenital neutropenia 12 (OMIM:621439, 1/1)
- PSMB8 (proteasome 20S subunit beta 8): proteasome-associated autoinflammatory syndrome 1 (OMIM:256040)
- DOCK11 (dedicator of cytokinesis 11): autoinflammatory disease, multisystem, with immune dysregulation, X-linked (OMIM:301109, 2/12)
- RNASEH2B (ribonuclease H2 subunit B): Aicardi-Goutières syndrome (ORPHA:51, occasional)
- PSMB4 (proteasome 20S subunit beta 4): proteasome-associated autoinflammatory syndrome 3 (OMIM:617591)
- IFIH1 (interferon induced with helicase C domain 1): Aicardi-Goutières syndrome (ORPHA:51, occasional)
- PTPN6 (protein tyrosine phosphatase non-receptor type 6): Sweet syndrome (ORPHA:3243, occasional)
- RNASEH2C (ribonuclease H2 subunit C): Aicardi-Goutières syndrome (ORPHA:51, occasional)
- IKBKG (inhibitor of nuclear factor kappa B kinase regulatory subunit gamma): autoinflammatory disease, X-linked (OMIM:301081, 3/3)
- KIF11 (kinesin family member 11): Microcephaly-chorioretinopathy-lymphedema syndrome (ORPHA:2526, occasional)
- LSM11 (LSM11, U7 small nuclear RNA associated): Aicardi-Goutières syndrome (ORPHA:51, occasional)
- HAVCR2 (hepatitis A virus cellular receptor 2): Subcutaneous panniculitis-like T-cell lymphoma (ORPHA:86884, very frequent); subcutaneous panniculitis-like T-cell lymphoma (OMIM:618398, 16/16)
- SAMHD1 (SAM and HD domain containing deoxynucleoside triphosphate triphosphohydrolase 1): Aicardi-Goutières syndrome (ORPHA:51, occasional)
- PSMG2 (proteasome assembly chaperone 2): proteasome-associated autoinflammatory syndrome 4 (OMIM:619183, 1/1)
- MYSM1 (Myb like, SWIRM and MPN domains 1): Congenital progressive bone marrow failure-B-cell immunodeficiency-skeletal dysplasia syndrome (ORPHA:508542, occasional)
- ADA2 (adenosine deaminase 2): deficiency of adenosine deaminase 2 (OMIM:615688)
- MEFV (MEFV innate immunity regulator, pyrin): Sweet syndrome (ORPHA:3243, occasional); Sweet syndrome (OMIM:608068, 1/3)
- G6PC3 (glucose-6-phosphatase catalytic subunit 3): autosomal recessive severe congenital neutropenia due to G6PC3 deficiency (OMIM:612541, 1/12)
- CASP10 (caspase 10): Autoimmune lymphoproliferative syndrome (ORPHA:3261, very rare)
